# Abnormal light- and dark-adapted electroretinogram

Organism: Homo sapiens
Source: DisGeNET, all sources
Class: Finding

Score 0.1 to 0.3 (9):
- CACNA1F (calcium voltage-gated channel subunit alpha1 F)
- PDE6B (phosphodiesterase 6B)
- RDH5 (retinol dehydrogenase 5)
- PRPH2 (peripherin 2)
- RHO (rhodopsin)
- RLBP1 (retinaldehyde binding protein 1)
- MFRP (membrane frizzled-related protein)
- TTC8 (tetratricopeptide repeat domain 8)
- ZNF513 (zinc finger protein 513)

UMLS: C3151111
